regulation of nitric oxide biosynthetic process
Homo sapiens, Gene Ontology annotations

Any process that modulates the frequency, rate or extent of the chemical reactions and pathways resulting in the formation of nitric oxide.

Identifier: GO:0045428
Synonyms: regulation of nitric oxide anabolism; regulation of nitric oxide biosynthesis; regulation of nitric oxide formation; regulation of nitric oxide synthesis
Parent terms: is a regulation of biosynthetic process; is a regulation of nitric oxide metabolic process
Regulates: regulates nitric oxide biosynthetic process
Child terms with annotated genes: negative regulation of nitric oxide biosynthetic process (14); positive regulation of nitric oxide biosynthetic process (36)
Aspect: biological process
Evidence codes: IEA electronic annotation; IMP mutant phenotype; ISS sequence or structural similarity; NAS non-traceable author statement; TAS traceable author statement

Genes annotated directly (9):
- RAC1 (Rac family small GTPase 1): involved in, ISS (occurs in macrophage)
- NPY (neuropeptide Y): involved in, IEA
- CX3CR1 (C-X3-C motif chemokine receptor 1): involved in, ISS (occurs in microglial cell; part of cellular response to lipopolysaccharide); IEA
- GCHFR (GTP cyclohydrolase I feedback regulator): involved in, TAS PMID:8702680
- NOS1AP (nitric oxide synthase 1 adaptor protein): involved in, NAS PMID:20431962
- SIRPA (signal regulatory protein alpha): involved in, ISS (part of cellular response to hydrogen peroxide; occurs in macrophage; occurs in macrophage; happens during cellular response to lipopolysaccharide)
- CD47 (CD47 molecule): involved in, ISS (occurs in macrophage; part of cellular response to lipopolysaccharide)
- JAK2 (Janus kinase 2): involved in, ISS (occurs in macrophage); IEA
- NOSIP (nitric oxide synthase interacting protein): involved in, IMP PMID:15548660

Further genes annotated to more specific terms (48):
- AKT1 (AKT serine/threonine kinase 1)
- IFNG (interferon gamma)
- EDN1 (endothelin 1)
- KHSRP (KH-type splicing regulatory protein)
- CD36 (CD36 molecule (CD36 blood group))
- SIGMAR1 (sigma receptor chaperone 1)
- TSPO (translocator protein)
- ASS1 (argininosuccinate synthase 1)
- MIR99B (microRNA 99b)
- HBB (hemoglobin subunit beta)
- MIR181A2 (microRNA 181a-2)
- AGXT2 (alanine--glyoxylate aminotransferase 2)
- MIR92A1 (microRNA 92a-1)
- DDAH1 (dimethylarginine dimethylaminohydrolase 1)
- PTGS2 (prostaglandin-endoperoxide synthase 2)
- GLA (galactosidase alpha)
- MIR199A1 (microRNA 199a-1)
- KLF2 (KLF transcription factor 2)
- AOX1 (aldehyde oxidase 1)
- SMAD3 (SMAD family member 3)
- ASL (argininosuccinate lyase)
- DDAH2 (DDAH family member 2, ADMA-independent)
- CLU (clusterin)
- IL1B (interleukin 1 beta)
- KLF4 (KLF transcription factor 4)
- APOE (apolipoprotein E)
- PIK3CB (phosphatidylinositol-4,5-bisphosphate 3-kinase catalytic subunit beta)
- INSR (insulin receptor)
- IL10 (interleukin 10)
- PTGIS (prostaglandin I2 synthase)
- TLR4 (toll like receptor 4)
- P2RX4 (purinergic receptor P2X 4)
- NFATC3 (nuclear factor of activated T cells 3)
- PKD2 (polycystin 2, transient receptor potential cation channel)
- APP (amyloid beta precursor protein)
- CLEC7A (C-type lectin domain containing 7A)
- HSP90AB1 (heat shock protein 90 alpha family class B member 1)
- TNF (tumor necrosis factor)
- ZC3H12A (zinc finger CCCH-type containing 12A)
- ROCK2 (Rho associated coiled-coil containing protein kinase 2)
- ITGB2 (integrin subunit beta 2)
- HSP90AA1 (heat shock protein 90 alpha family class A member 1)
- ESR1 (estrogen receptor 1)
- ATP2B4 (ATPase plasma membrane Ca2+ transporting 4)
- OPRM1 (opioid receptor mu 1)
- MIR181B1 (microRNA 181b-1)
- TLR6 (toll like receptor 6)
- CAV1 (caveolin 1)
